CDIN1 (Homo sapiens): relations recorded in MSigDB transcription factor motif sets

CDIN1 has its expression controlled by AR; ATP12A; CDC5L; CEBPA; CEBPD; CUX1; ESRRA; GATA1; GATA6; GFI1; HNF4A; IL10; IRF1; LEF1; MEIS1; MTF1; NKX2-1; NR2F2; PBX1; PITX2; POU1F1; POU3F2; PPARA; TAL1; TCF4.
CDIN1 has its expression controlled by TGIF1; VSX1; ZHX2.